Malignant Pleural Effusions
Mus musculus, Rat Genome Database disease ontology annotations

Presence of fluid in the PLEURAL CAVITY as a complication of malignant disease. Malignant pleural effusions often contain actual malignant cells.

Identifier: DOID:9007871
Synonyms: malignant pleural effusion
Parent terms: is a Pleural Neoplasms; is a Pleural Effusion
Evidence codes: IMP mutant phenotype; ISO sequence orthology

Genes annotated directly (4):
- Ada (adenosine deaminase): ISO PMID:1689629; ISO PMID:1818842 | disease progression, ISO PMID:27300446
- Il10 (interleukin 10): IMP PMID:30695099
- Mmp2 (matrix metallopeptidase 2): ISO PMID:17611666
- Mmp9 (matrix metallopeptidase 9): ISO PMID:17611666
